mmu-miR-654-3p
Mus musculus, DIANA-TarBase v9

Targets supported by HITS-CLIP (2):
Cdc50a, Lonrf1
